Organism: Mus musculus
Source: ChIP-Atlas target genes
Method: ChIP-seq peaks within 1 kb of the transcription start site, averaged over public experiments; at most 1,000 genes are listed

Genes ranked by mean peak score (1000):
Taf7, Rbck1, Itpka, Hnrnpa3, Vav2, Elk4, Fus, Prcc, Trib3, Dennd2d, Dennd4b, Them6, Atxn7l3, Zbtb18, Casp8ap2, Csf1, Snrpd3, Gucd1, P4hb, Lrif1, Bcl7b, H2bc6, Zc3h11a, Zbed6, Fubp3,
Ctbp1, Ppm1l, Cmtr1, Chd1, Tmem140, Psmb10, Trim26, Or2w6, Seh1l, Kif17, Stat6, Upf2, Prrg2, Nosip, Qars1, B4galt3, Scamp2, Nudt19, Fbxw5, C8g, Dennd4c, Rpl29, Ino80, Prrc2c, Top3a,
Smcr8, Lrrc45, Cenpx, Prdm16, Glul, Nub1, Flt3l, Zbtb6, Parp4, Il18bp, Trim21, Kdm3a, Slc12a7, Spib, B9d2, Slc37a1, Aars2, Spata32, Elac2, Srsf3, Cltc, Wdr59, Csta2, Exoc3l4, Myc,
Calm2, Nfix, Ccnt2, Smarca5, Rufy3, Psmg4, Tasor2, Kcnb1, Pgam1, Serpinb9, Zup1, Abca3, Abca17, Kcnn4, Dnmt3a, Smim14, Frmd4a, Phc2, Wfdc21, Tuba1b, Cadps2, Rnf31, Psme2, Slc25a22, Cnpy3,
Lamp1, Pard3, Smdt1, Erap1, Znhit1, Plod3, Gripap1, Unc93b1, Ap1g1, Ppp1r37, Bak1, Znfx1, Hyal2, Zfp608, Dek, Nbn, Asmt, Stat1, Asf1a, Vps13a, Rinl, Nufip1, Gpalpp1, Senp7, Lsg1,
Atxn7, Whamm, Oas3, Etfbkmt, Rita1, Ddx54, Prkce, B3gnt3, Tedc1, Rps28, Ndufa7, Gse1, Lif, Ptms, Myrfl, Mlkl, Nampt, Bcl2l14, Mpc2, Dcaf6, Elmod2, Cwf19l2, Acot11, Krt8, Ptk2,
Sspn, Hapln4, Ebf1, Cox10, Dusp10, 1700056E22Rik, Uvrag, Mrps33, Vwa5a, Tgfbr3, Psma4, AY074887, Zbtb37, Tlr9, Dnajc27, Cdc14a, Hspbp1, Cfap77, Erbb2, Smndc1, Nucb2, Drc8, Ets1, Ifit3b, Tcf19,
Cchcr1, Vcpip1, Plekha3, Zfp46, Tuba3b, Pdcd6, Gns, Mcur1, Gbp2, Wls, Pltp, Pear1, Phactr4, Wdfy2, Prickle2, Tsc22d1, Cnp, Sap130, Icosl, Optn, Ttll4, Parp3, Pot1b, Snx10, Il1rap,
Ptcd2, Mrps27, Smc6, Gen1, Nmi, Atad2b, Zc3h18, Pnkp, Piezo1, Prelid2, Serbp1, Rbm43, Pmpcb, Adar, Arf4, Ell3, Nup205, Cep70, Rab19, E030030I06Rik, Cbx5, Tln1, Creb3, Depdc1b, Dock5,
Ifit3, Ccdc6, Treml2, Nlrp1b, Zfp318, Trim31, Tnpo1, Sumo1, Esr1, Rgl1, Gstz1, Ncln, Polk, Cert1, Cdc42ep4, Nr3c1, Cyb5a, Ogfr, Myl12a, Nadk2, Dipk1a, Uhmk1, Wdr27, 1600012H06Rik, Tbc1d1,
Top2b, Celf2, Bank1, Tapbp, Rnh1, Ccni, 2010109A12Rik, BC029722, Hsp90ab1, Plpp2, Csgalnact2, Atp6v1b1, Hnrnpf, Timm10b, Arfip2, Cdkl3, Zfp944, Zfp758, Hivep1, Sh3kbp1, Pbk, Lrp1, Spns1, Hspa1b, Git1,
Rps20, Ggps1, Arid4b, Hectd2, Map3k5, Cmpk2, Slc45a4, Spef1, Odad4, Zkscan1, Sidt2, Sdk1, Slamf7, Nr1h2, Trmt112, Prdx5, Vav3, H2bc21, H2ac20, Fbxo40, Slc15a4, Tnfsf13b, Ciita, Nsd3, Bcl11a,
Ccdc107, Sidt1, P2rx4, Ypel5, Nudt15, H2-T13, Nae1, Ca7, Tdrd7, Slc37a2, Prdx6, Oasl1, Nemf, Lrrc19, Tbk1, Azin1, Tap1, Psmb9, Borcs6, Birc6, Cpped1, Atxn7l1, Sack1f, Ece1, Fryl,
Derl1, Hsdl2, Tnfaip8l3, Ubxn6, Hdgfl2, Tap2, Pafah1b3, Arid1b, Pcnx3, Map3k11, Lyl1, Cyld, Fntb, Ccdc50, Acsm5, Surf6, Eomes, Tubg1, Retreg3, Mpeg1, Sp110, Tmod3, Ndufs8, Bfar, Wdfy4,
Ttll11, Foxp1, Atm, Nbeal2, Pafah1b2, Vmn2r4, Ifna1, Arhgap17, Sp140, Zfp943, Zfp942, Rrp9, Larp4, Crybg1, Rdh12, Tfcp2, Sowahb, Mvp, Dnah17, Zfp930, Syne3, Slc16a5, Tra2b, Trim34a, Btg1,
Chek1, Ssh3, Cacnb2, Tnfaip8l2, Evi2b, Rnasel, Emid1, Vwa3b, Trappc10, Ifih1, Rasa4, Clcn3, Agmo, H2ac21, H4c14, Psmb3, Cxcl12, Akap9, Egr3, Zc3hav1, Lpcat4, Tmco4, Dnajc24, Nsmce4a, Irag2,
Otud4, Mcm3, Haus1, Aspa, Smg7, Cd180, Slc30a2, Tcf7l2, Tlr4, Syt12, Rbm19, Mrpl17, Ifit1bl2, Ifit1, Bcl9l, Man2a1, Ccr7, Pwwp2b, Sav1, Tk2, Hfe, Pals2, Prkrip1, Tm9sf1, Pip4k2c,
Trim8, Pisd, Slc25a44, Usp18, Tom1, Acot2, Zfp169, Atg10, Suco, Mettl17, Ddx56, Acvr1c, Atp5f1a, 1700003F12Rik, Haghl, Ccdc78, Tlr3, Baiap2, Septin6, Fign, Tnfsf15, Exoc2, Tor1aip1, Psap, Lclat1,
Rab8b, Kcnk13, H2-T23, Vegfc, H3c10, H2bc13, H2ac13, Sp100, Rars1, Egr2, Dynlt1a, Pus7l, Irak4, Krt15, Tnpo2, Sinhcaf, Cracdl, Prps1, E4f1, Clint1, C9orf72, Cyp7b1, Pacsin2, Fnbp1, Amz2,
Psma3, Napsa, H2-L, H2-D1, Eid2b, Ric8b, Tnni2, Tcea1, Cd80, Gtf2f1, Klf6, 2510009E07Rik, Psme1, 2900026A02Rik, Nos1ap, Fbxw4, Rcc2, Tmcc3, Osgin1, Tmed5, Map4k2, Rmdn3, 1810065E05Rik, Sec23b, Nfe2l2,
Tmem238, Clic1, Bcl2l11, Tmem106a, Sod1, Syn3, Cfl2, Cox7a1, Tapbpl, Tbx1, Peak1, Hmg20a, Gstk1, Tmem242, Aaas, Slc51a, Psma5, Nrip3, Fut10, Gpd2, Irgm2, Rpl15, Nkiras1, Sgcb, Lrrk2,
Rasd1, H2aj, Trmt6, Prrc1, Mcm8, H2-Q4, Tgif1, Tnks, Reep6, Pcsk4, Dpp8, Avpi1, Lgals9, Card11, Mtarc2, Prrg4, Sdccag8, Cep170, Ccdc171, Sox6, Med12, Mideas, Gdpgp1, Cib1, Cenpu,
Ndufaf4, Cox7a2, Zfp62, Slc37a4, Serpinb6a, Fam169b, Tmt1a, Ubap1, Herc3, Plekha1, Robo1, Tom1l2, Drc3, Ephx3, Yif1a, Foxq1, Bbs12, Adam15, Vipas39, Ahsa1, Fxr2, Cd300lf, Gcnt4, Hey1, Atf3,
Ppat, Paics, Ppp2r5a, Crebzf, Ptpn23, Sms, Dusp16, Rps2, Pdss1, Nop2, Urah, Srsf1, Nr1d2, Rfx5, Whrn, Rfesd, Apol11a, Plin3, Tnfaip8, Vps37d, Tpm3, Atf7, Unc50, Coa5, Opn3,
Stt3a, Fanci, Ankrd28, Inpp5f, Milr1, Magohb, Psmb8, Net1, Ccndbp1, Oas1c, Oas1b, Chka, Ephb4, Espn, Zfp160, Proser3, Nsg2, Hspb6, Pigv, Sertad3, Paip2b, Grap, Timd2, Tle3, Rnf38,
Eml6, Pdap1, Bud31, Plscr3, Kynu, Ppa2, Rps27rt, Rab13, Ebf3, Kif13b, Ralgapa1, Mnd1, Ncor1, Sap30l, Tespa1, 4833420G17Rik, Hnf1b, Setd5, Aqp8, Tnfsf9, Mrps16, Cyth1, Pdcl, Dnajc6, Trim5,
Ankib1, Cmya5, Ddx10, Lrig3, Cd82, C1galt1c1, Acadvl, Tmc6, Cfap126, Ptprf, Cyp2d26, Lrp10, Mrpl48, Ttc4, Atp5f1d, Tmem243, Cd37, Ccdc18, Ahcyl2, Nr1h4, Dclre1c, Commd6, Tmem167b, Pik3ip1, Nes,
Mllt10, Ticam2, Tti2, Trim12a, Anxa7, Tcn2, Tax1bp1, Pgd, Pkhd1, Dph5, Cetn3, Pabir1, Plekhb1, Dnah8, Klf9, Nt5c2, Rnd3, Baz2b, Eif5a, Mat1a, Mafk, Slc25a1, Ppm1g, Cdc7, Pyroxd1,
Irf2bp1, Rsad2, Hspa12a, Eno4, Obi1, Zgrf1, Larp7, Dusp28, Cdca7, Ahctf1, Insc, Apol11b, Actr2, Stap1, Ppm1e, Prkag3, Kpna4, Pld4, Med28, Drap1, Samtor, AI837181, Pdcd1, Afg3l2, Pcbp2,
Tlcd2, Bnip3, Lrig2, Usf1, Api5, Acot4, Arhgap42, Trim44, Pomp, Prpf40a, Arl6ip6, Zfp426, Gli3, Zswim7, Ttc19, Usp4, Ankrd11, Aff1, Tmem260, Ces2c, Tpd52, Steap2, Oasl2, Scly, Mapk14,
Plscr1, Gypc, Cpsf6, Gca, Nxph4, Igtp, Ifi214, Cldn7, Pip4p1, St6gal1, Sbf2, Tpt1, Kdm2b, Hddc2, Slc71a2, Supt5, Cnih1, Asic3, 9430069I07Rik, Rgmb, Chrnb1, Raet1e, Raet1a, Mob3b, Scpep1,
H2-Q2, Itgb3, Slc39a10, Gtf2ird1, Rai2, Gnptab, Snx30, Gstt3, Elp5, Ctdnep1, Atp5pb, Dram1, Polr1a, Med13l, Rps29, Rnf220, Nfkbiz, Gpr18, Snrpd2, Qpctl, Ms4a12, Snph, Calm3, Ly96, Agfg2,
Spn, Epb41l4a, Tia1, Ticam1, Rab8a, Etv6, Cdk6, Ttll5, Tnrc6b, Erg28, Yme1l1, Mastl, Wdr93, Pex11a, Trip12, Trim56, Fbxo36, Rsu1, Zfp292, Rbm34, Mecom, Plekhg6, Gcnt3, Wsb2, Mcfd2,
Tnip2, Rtcb, Ifi35, Zswim1, Arb2a, Slc39a8, Lrrc59, Xaf1, Wars2, Or5m3b, Etl4, Mtmr7, Fhip2a, Eri3, Gopc, Anp32e, Btbd7, Poln, Haus3, H2-T3, Abca7, Tacc2, Tmem100, Srcap, Ddah1,
Morf4l1, Gsn, Uchl5, Ro60, Creb5, Yap1, Trio, Slc38a2, Poll, Dpcd, Slc10a7, Rbmxl1, Ankrd39, Spry2, Shisa5, Dnajb6, Sec24b, Prpsap1, Lrrc1, Fbxl19, Ptma, 6430548M08Rik, Tor3a, Gmps, Cd46,
Ppox, Ttc13, Tmtc4, Tdp2, Mat2a, Hspa5, Arv1, Acot13, Ddc, Trim12c, Il15ra, Smim3, Ppp1r7, Pask, Sel1l3, Mdm4, Khdc4, Rfx1, Lratd1, Ibtk, Cwc22, Apobec1, Ddx52, Mroh1, Bbc3,
Fbxl14, Arhgap31, Spg21, Atmin, Cldn23, Gramd1b, Itgb1, Pfpl, Psma1, Grm6, Slc6a9, Tmf1, Sgk2, Il18, Bco2, Zcchc24, Midn, Washc3, Slc66a3, Cand1, Nufip2, Usp27x, Stat3, Pja2, Irgm1,
Fgf13, Cd53, Gsto1, Eif3a, Ost4, Mtpn, H2-DMb2, Gpa33, Ube2b, Tuba3a, Ablim1, Rpl26, Syne2, Bltp1, Sorl1, Pdcl3, Ggt1, Crlf2, Tmem59, Tceanc2, Pou3f3, Arhgap33, Pin4, Klhl6, A630001G21Rik,
Il15, Phgr1, Hif1an, Fcrla, Noxa1, Hjurp, A730008H23Rik, Lnx1, Hacd3, Mndal, Stxbp2, Ropn1l, Lpxn, Bub1b, Clasp2, Fam151b, Cd2ap, Mdn1, Cpt1a, Tut1, Rspo3, Adam19, Sec14l1, Rgs18, Pgghg,
Ccm2, AI429214, Tsc22d4, Hmgxb3, Chmp3, Wdr38, Trappc4, Rps25, Morc3, Slc6a4, Kcmf1, Shc1, Fbxo8, Cks1b, Cep44, Il7, Cd44, Cacul1, Blvrb, Jak2, Ints10, Zmynd11, Gm7609, Dnase1l3, Gimap5

Factor: Prdm1 (PR domain containing 1, with ZNF domain)
